Organism: Saccharomyces cerevisiae S288C
Source: Gene Ontology annotations
Aspect: molecular function
Evidence codes: IMP mutant phenotype

Genes annotated directly (1):
- AUS1: enables, IMP PMID:21521689

GO term: ABC-type sterol transporter activity
Enables the transfer of a solute or solutes from one side of a membrane to the other according to the reaction: ATP + H2O + sterol(in) = ADP + phosphate + sterol(out).
Identifier: GO:0034041
Parent terms: is a ATPase-coupled lipid transmembrane transporter activity; is a ABC-type transporter activity
